Van den Ende-Gupta syndrome
Homo sapiens, Orphanet rare diseases and associated genes

Van den Ende-Gupta syndrome is a very rare syndrome characterized by blepharophimosis, arachnodactyly, joint contractures, and characteristic dysmorphic features.

Identifier: ORPHA:2460
Parent terms: is a Syndrome or malformation associated with head and neck malformations; is a Multiple congenital anomalies/dysmorphic syndrome without intellectual disability; is a Arthrogryposis multiplex congenita; is a Genetic multiple congenital anomalies/dysmorphic syndrome without intellectual disability; is a Genetic syndrome or malformation associated with head and neck malformations

Associated genes (1):
- SCARF2 (scavenger receptor class F member 2): disease-causing germline mutation(s), PMID:20887961 PMID:22140376
